# hsa-miR-33b-5p

Organism: Homo sapiens
Source: ENCORI (starBase), predicted sites supported by Argonaute CLIP-seq

Targets (1619):
AAK1, ABCA1, ABCD3, ABCE1, ABCG1, ABHD10, ABHD13, ABHD2, ABI2, ABI3BP, ABL2, ABLIM1, AC004593.2, AC008770.4, AC021087.5, AC022415.2, AC023055.1, AC025165.3, AC064824.1, AC068896.1, AC097634.4, AC118553.2, ACAP2, ACLY, ACOX1,
ACSL3, ACSL4, ACTB, ACTG1, ACTL6A, ACTR2, ACVR2B, ADAM9, ADAR, ADCY1, ADCY9, ADD1, ADD3, ADI1, ADO, ADORA2B, ADRA2A, ADSS2, AFF3, AFF4, AGO1, AGPAT3, AGPAT4, AGPAT5, AGT,
AGTPBP1, AHCYL1, AHRR, AIDA, AJUBA, AKAP11, AKT1, AL049650.1, AL049844.1, AL135905.2, AL138752.2, AL160269.1, AL513165.2, ALCAM, ALDH1A2, ALG11, ALG2, ALG6, AMOTL1, AMPD2, ANAPC16, ANK2, ANK3, ANKFY1, ANKRD1,
ANKRD29, ANKRD50, ANKRD52, ANKS1B, ANOS1, AP001273.2, API5, APOL2, APOOL, APPBP2, AQP3, ARCN1, ARFIP2, ARHGAP18, ARHGAP29, ARHGAP31, ARHGAP32, ARHGAP35, ARHGAP5, ARHGEF7, ARID4B, ARID5B, ARK2C, ARK2N, ARL4A,
ARL4C, ARL5B, ARL6IP1, ARPC1B, ARPC2, ARRDC4, ARSK, ART3, ASAP1, ASAP2, ASB1, ASXL2, ATG12, ATL2, ATL3, ATP11B, ATP11C, ATP1B1, ATP2A2, ATP2B1, ATP5F1A, ATP6V0E1, ATP6V1G1, ATP6V1H, ATP8B1,
ATP9A, AUTS2, AXL, AZIN1, B3GLCT, B4GALT6, BACH1, BACH2, BAG2, BAHCC1, BAHD1, BASP1, BATF, BBS7, BBX, BCL10, BCL11A, BCL2L2-PABPN1, BHLHE40, BIRC5, BIRC6, BLOC1S5-TXNDC5, BMI1, BMP2K, BMPR2,
BNIP2, BOD1L1, BRAF, BRD1, BRD10, BRWD1, BSDC1, BSN, BTBD10, BTBD2, BTBD3, BTBD8, BTLA, BTRC, BUB3, C11orf58, C1QB, C1S, C22orf39, C4orf46, C5, C9orf78, CAAP1, CACNA1E, CACNA2D1,
CADM1, CADM2, CALCRL, CALD1, CALM1, CALU, CAMK2D, CAMTA1, CAND1, CAPRIN1, CAPZA1, CARD19, CASC3, CASD1, CASK, CAT, CBLL1, CBR4, CBX7, CCAR1, CCDC117, CCDC170, CCDC186, CCDC28A, CCDC6,
CCDC71L, CCDC88A, CCL2, CCN1, CCND1, CCND2, CCND3, CCNG1, CCNYL1, CCP110, CCT2, CCT3, CD2AP, CD55, CD59, CD74, CD93, CDC14A, CDC25A, CDC37L1, CDC42, CDC50A, CDC73, CDCA3, CDH13,
CDK13, CDK16, CDK19, CDK2AP1, CDK6, CDON, CDR2, CDR2L, CDS2, CDYL, CEBPA, CELF1, CELF2, CEMIP, CEND1, CENPF, CEP164, CEP350, CEP97, CERK, CERS2, CERS6, CGGBP1, CHD1, CHD7,
CHD9, CHN2, CHRNA2, CHST15, CHSY1, CHTF8, CILK1, CILP, CIRBP, CKAP4, CKAP5, CKS2, CLASP1, CLASP2, CLCF1, CLCN3, CLEC2D, CLGN, CLIC4, CLNS1A, CLPX, CLSPN, CLTC, CMIP, CMPK1,
CNIH1, CNOT1, CNOT11, CNOT4, CNOT6, CNTN1, CNTNAP1, COL4A1, COL6A3, COMMD6, COMMD8, COMMD9, COMT, COPS2, CORO1C, COX10, COX15, COX7A2L, COXFA4, CPD, CPE, CPEB2, CPEB4, CPED1, CPSF2,
CPT1A, CREB1, CREBBP, CREBRF, CREG2, CREM, CRKL, CROT, CRY2, CS, CSDE1, CSGALNACT1, CSMD1, CSNK1A1, CSNK1D, CSNK1G3, CSNK2A1, CSRNP3, CTBP1, CTDSP2, CTDSPL2, CTNNA1, CTNNA2, CTNNB1, CTNND2,
CTSB, CUL3, CUL4B, CX3CL1, CYRIA, CYRIB, DARS2, DCAF6, DCAF8, DCBLD2, DCLK1, DCP2, DCUN1D5, DDI2, DDX17, DDX21, DDX3X, DDX5, DEF8, DEGS1, DENND5B, DENR, DEPDC1, DEPP1, DERPC,
DFFA, DHX9, DICER1, DKK1, DLC1, DLG2, DLG4, DMXL1, DNAJC10, DNAJC11, DNAJC7, DNASE1L1, DNM1L, DNMBP, DPH3, DPPA4, DPY19L1, DPYSL2, DRAM1, DSC3, DST, DSTN, DUSP1, DUSP6, DVL3,
DYNC1LI2, DYRK1A, E2F3, E2F7, EBPL, ECHDC1, ECT2, EDEM1, EDEM3, EDN1, EEA1, EEF1AKMT2, EEIG2, EFR3A, EID2B, EIF1AX, EIF2S2, EIF3E, EIF4A2, EIF4G2, EIF5B, ELAPOR2, ELF1, ELF2, ELMOD1,
EMCN, EML4, EN2, ENC1, ENDOD1, ENOX2, ENPP2, ENPP5, ENTPD4, EP400, EPB41, EPB41L3, EPB41L5, EPDR1, EPHA3, EPHA5, EPHA7, ERAP1, ERBB4, ERBIN, ERGIC1, ERH, ERI1, ERLIN2, ERRFI1,
ESCO1, ESCO2, ESD, ESM1, ESRRG, ESYT2, ETHE1, ETNK1, ETS1, ETS2, EWSR1, EXOC1, EXOC2, EXOC4, EZH2, F2RL1, FAM107A, FAM114A1, FAM120A, FAM135A, FAM168B, FAM222B, FAM3C, FAM43A, FAM53C,
FAM76B, FAM78A, FAM81A, FANCM, FAT1, FBN1, FBN2, FBXL16, FBXL2, FBXL3, FBXO10, FBXO11, FBXO21, FBXO28, FBXO30, FBXO34, FCF1, FDFT1, FECH, FER, FERMT2, FGF12, FGFR1OP2, FGFR2, FGFRL1,
FHIP2A, FHL1, FIGN, FKTN, FLT1, FMNL2, FMR1, FNDC3B, FOXJ3, FOXP1, FREM2, FRS2, FST, FSTL1, FTO, FUT4, FUT9, FXR1, FYTTD1, FZD5, G3BP1, GABRA4, GABRB2, GALNT1, GALNT10,
GAS1, GASK1B, GCC2, GDAP1, GDI2, GDNF, GFM1, GHITM, GIGYF1, GIPC1, GK5, GLCCI1, GLE1, GLRX3, GLS, GLUD1, GMFB, GNA13, GNAI1, GNAI3, GNG12, GNG7, GNL3L, GNPDA2, GNS,
GOLGA8A, GOLM2, GOPC, GPAM, GPATCH2L, GPD2, GPR107, GPX7, GREB1L, GREM1, GRIA2, GRIA3, GRIK2, GRIN2A, GRPEL1, GSE1, GSTA4, GTF2E2, GTF2H3, GTF3C4, GTSF1, GXYLT1, H3-3B, HACD2, HADHB,
HAGH, HAND1, HAS2, HBEGF, HBS1L, HDAC11, HDAC4, HECW2, HEG1, HELLS, HEXIM1, HHIP, HIF1A, HIP1R, HIPK1, HIPK2, HMGA2, HMGB2, HMGCR, HMX3, HNRNPA2B1, HNRNPA3, HNRNPC, HNRNPH2, HOMER1,
HOPX, HOXA10, HOXA9, HOXD10, HOXD11, HOXD13, HPCAL1, HPRT1, HSD17B12, HSP90AA1, HSPA2, HSPA9, HSPB8, HTATSF1, HUWE1, HYCC2, ICE1, IER5, IFI44, IFNAR2, IGDCC3, IGF1R, IGF2BP3, IGFBP1, IGFBP5,
IKZF5, IL2RB, ILRUN, IMPA2, INPP5D, INSM1, INVS, IPMK, IPO7, IPO8, IQCK, IQGAP1, IQSEC2, IRAK2, IRF2BP2, IRS1, IRS2, IRX2, ITCH, ITGA11, ITGA6, ITGB1, ITGB8, ITM2A, ITM2C,
ITPR1, ITPRIP, ITPRIPL2, IVNS1ABP, JKAMP, JMJD8, JPT2, KANSL1, KAT6A, KATNAL1, KCNJ2, KCNK1, KCNQ5, KCTD12, KCTD16, KDELR2, KDM1B, KDM7A, KHDC4, KIAA1549L, KIDINS220, KIF1B, KIF23, KIF26A, KIF5A,
KIFAP3, KITLG, KLF9, KLHL15, KLHL3, KLHL5, KLHL9, KMT2A, KMT2C, KMT2D, KPNA3, KPNA4, KPNA5, KRAS, LAMA4, LAMB1, LAMC1, LAMP1, LAMP2, LANCL1, LARP4B, LATS1, LATS2, LBR, LCA5,
LCOR, LCP1, LDHA, LEMD3, LEPROT, LGALSL, LGI1, LGR4, LHFPL2, LIG4, LIMA1, LIMCH1, LIN28B, LIN52, LIN7C, LIN9, LITAF, LLGL2, LMAN1, LMBR1, LMNB1, LMO3, LMO7, LNPK, LOX,
LPGAT1, LPP, LRATD1, LRCH2, LRRC14, LRRC19, LRRC8A, LRRC8B, LRRC8D, LRRFIP1, LRRK2, LSS, LTAP1, LUC7L3, LYPLA1, LYRM2, LYRM7, MAB21L1, MACF1, MAF, MANEA, MAP1B, MAP3K2, MAP3K20, MAP3K21,
MAP3K7, MAP3K9, MAP4K3, MAP4K4, MAP4K5, MAP9, MAPK10, MAPK14, MAPK1IP1L, MAPK6, MAPRE1, MARCHF5, MARCKS, MARK3, MASP1, MAT2B, MATR3, MAZ, MBD1, MBD6, MBIP, MBNL1, MBNL3, MBOAT2, MBTD1,
MBTPS1, MCFD2, MCM5, MEAK7, MECOM, MED13L, MED14, MED17, MEF2D, MEGF10, METRNL, METTL9, MEX3C, MFAP3, MFAP3L, MGA, MGAT4A, MGAT4B, MGRN1, MIB1, MID1, MIEF1, MIER1, MIMS1, MKLN1,
MKRN2, MLLT10, MLLT3, MLXIP, MMACHC, MME, MMP16, MOB3A, MORF4L1, MORF4L2, MPC2, MPDZ, MPEG1, MREG, MRI1, MROH7-TTC4, MRPL19, MRPL37, MRPL42, MRPL49, MRPS16, MRPS30, MRS2, MSANTD4, MSH2,
MSN, MSRB3, MTDH, MTERF3, MTHFD2, MTNAP1, MTPN, MTRF1L, MTSS1, MYC, MYCBP2, MYCT1, MYNN, MYO10, MYO5C, MZT1, NAA30, NAAA, NAB1, NAGA, NAGK, NAP1L1, NAP1L3, NARS1, NBN,
NCALD, NCEH1, NCK1, NCOA2, NCOA3, NCOA7, NDFIP1, NDRG1, NDRG3, NDUFA10, NEBL, NECAB1, NEDD4, NEFL, NELL2, NEO1, NF1, NFAT5, NFATC3, NFIA, NFYC, NHLRC2, NID2, NIN, NIPA1,
NIPBL, NISCH, NKIRAS1, NKTR, NLGN4Y, NMT1, NNT, NOG, NOL4L, NOM1, NONO, NOTCH2, NPAS2, NPAT, NPC1, NPC2, NPLOC4, NPM1, NPTN, NPTX1, NPY1R, NR2F2, NR4A2, NR6A1, NRAS,
NRBF2, NRCAM, NRIP1, NRP2, NRXN1, NRXN3, NSD2, NSD3, NT5C3A, NTN4, NUDCD3, NUDT21, NUDT5, NUFIP2, NUP160, NUP50, NUP58, NUTF2, NXPE3, OAS3, OAT, OLA1, OLFM1, OLFM3, ONECUT2,
OPA1, OPN3, OSBPL11, OSBPL1A, OSBPL2, OTUD1, OTUD4, OTULIN, OXCT1, OXSM, PABIR2, PABPC1, PABPC3, PABPN1, PACSIN1, PAIP2B, PALM2AKAP2, PANK3, PAPOLA, PAPOLG, PAQR3, PAQR7, PARD6B, PARP14, PATJ,
PATL1, PBXIP1, PCBP2, PCDH18, PCDH9, PCDHA1, PCDHA10, PCDHA11, PCDHA12, PCDHA13, PCDHA2, PCDHA3, PCDHA4, PCDHA5, PCDHA6, PCDHA7, PCDHA8, PCDHA9, PCDHAC1, PCDHAC2, PCK1, PCM1, PCMTD1, PCMTD2, PCNA,
PCNX1, PCNX4, PCP4, PDCD6, PDCD6-AHRR, PDCD6IP, PDE12, PDE3B, PDE4D, PDIK1L, PDLIM5, PDPK1, PDPN, PEAK1, PELI1, PERP, PGM1, PGM3, PGRMC1, PGRMC2, PHACTR2, PHF20, PHF20L1, PHF6, PHLPP2,
PI4K2B, PICALM, PIGK, PIK3C2A, PIK3R1, PIM1, PIM3, PIP4K2B, PIP4P2, PITPNB, PJA2, PKN2, PKP4, PLAT, PLCXD3, PLEKHA5, PLEKHB2, PLIN3, PLLP, PLN, PLPP5, PMEPA1, PNMA1, PNP, PNRC1,
PODXL, POFUT1, POGZ, POLE, POLR1B, POU3F2, PPARA, PPIA, PPIC, PPID, PPIG, PPME1, PPP1CC, PPP1R12A, PPP1R14C, PPP1R3B, PPP1R3C, PPP1R9A, PPP2R5E, PPP3CA, PPP4C, PPP4R2, PPP4R3B, PPP4R4, PPP6R2,
PPT1, PPTC7, PRAG1, PRELID3B, PREPL, PRKAA1, PRKAA2, PRKAB2, PRKCB, PRKCE, PRKCI, PRKD1, PRNP, PROX1, PRPF4, PRR15, PRRG1, PRXL2B, PSAT1, PSD3, PSMC4, PSMD1, PSMD2, PSMD7, PSME3IP1,
PSMF1, PTAR1, PTBP3, PTCD3, PTCH1, PTEN, PTGES3, PTGFRN, PTP4A1, PTPN1, PTPN13, PTPN22, PTPRF, PTPRG, PTTG1IP, PUM1, PURA, PURB, PVR, QDPR, QKI, QRSL1, RAB10, RAB11FIP2, RAB14,
RAB21, RAB2A, RAB31, RAB40B, RAB4A, RAB5A, RAB5IF, RAB7A, RAB8A, RABGAP1L, RAC1, RAD23B, RALB, RALGAPB, RANBP1, RANBP9, RAP1GDS1, RAP2A, RAPGEF2, RAPGEF5, RARB, RASA1, RASSF8, RB1CC1, RBAK,
RBBP5, RBFOX2, RBL2, RBM20, RBM25, RBM33, RBM39, RBPJ, RBPMS2, RBSN, RC3H1, RCAN1, RCN1, RDH11, RDX, RECK, RECQL4, REEP4, REEP5, RELL1, REV1, REV3L, REXO4, RFK, RFTN1,
RGMA, RGS5, RHBDD1, RHOB, RHOBTB1, RHOU, RIC1, RIC3, RIF1, RIN2, RLIG1, RLIM, RMI2, RMND5A, RND3, RNF103, RNF128, RNF138, RNF141, RNF19A, RNF217, RNF34, RO60, ROBO1, ROBO2,
ROCK2, RORA, RORB, RPL22, RPL5, RPS6KB1, RPS6KC1, RRAGA, RREB1, RRP1B, RSBN1, RSPRY1, RSRC2, RTL6, RTN1, RTN3, RTN4, RUBCNL, RUFY2, RUNX1, S1PR1, SAMD4A, SAMD8, SAP18, SARNP,
SASH1, SATB1, SATB2, SBF2, SBNO1, SCAF11, SCAMP1, SCAMP5, SCAP, SCARA3, SCARB2, SCG3, SCML1, SCML2, SCOC, SCRN1, SCRN3, SDF4, SDHAF2, SEC11A, SEC23B, SEC24B, SEC62, SEC63, SECISBP2L,
SEL1L, SELENOF, SELENOI, SELENOT, SEMA4D, SEMA7A, SENP1, SEPHS2, SEPTIN11, SEPTIN7, SEPTIN8, SEPTIN9, SERINC3, SERPINE1, SERPINE2, SET, SETD7, SETX, SF3B1, SFPQ, SFT2D3, SFXN5, SGCB, SGCE, SGMS1,
SGMS2, SGPP1, SH2B3, SH3BGRL3, SH3BP5, SH3GLB1, SH3PXD2A, SH3TC1, SHANK2, SHCBP1, SHISA5, SHLD2, SHOC2, SIK1, SIKE1, SIRT6, SIX4, SKA2, SKI, SKIC3, SKIDA1, SKIL, SKP1, SLAIN2, SLC10A7,
SLC12A5, SLC12A6, SLC12A7, SLC16A1, SLC1A1, SLC1A2, SLC1A4, SLC22A5, SLC25A25, SLC25A36, SLC2A13, SLC2A3, SLC30A1, SLC30A4, SLC35B4, SLC35D1, SLC35D2, SLC35D4, SLC35E1, SLC37A3, SLC38A1, SLC38A2, SLC39A14, SLC44A1, SLC4A10,
SLC5A3, SLC6A1, SLC6A15, SLC71A1, SLC7A11, SLC7A2, SLC7A5, SLFN5, SLITRK5, SLK, SMAD5, SMAD7, SMAP2, SMARCAD1, SMC1A, SMCHD1, SMG1, SMIM13, SMIM30, SMS, SNRK, SNRPB, SNRPN, SNTB2, SNX16,
SNX25, SNX3, SNX9, SOCS5, SORBS1, SORT1, SOS1, SOWAHC, SOX11, SOX9, SP1, SP3, SPAG7, SPARCL1, SPART, SPAST, SPIN1, SPIN4, SPOPL, SPPL3, SPRING1, SPRY1, SRD5A3, SREK1, SRGAP1,
SRGN, SRPK2, SRRM2, SRSF1, SRSF11, SRSF3, SRSF7, SSH2, SSR1, SSR2, ST13, ST3GAL2, STARD4, STARD7, STAT3, STAT6, STAU1, STC2, STEAP4, STK17B, STK24, STK38, STON1, STRN, STRN3,
STT3B, STX12, STX6, STXBP1, STXBP4, STYX, SULF2, SULT4A1, SUMO1, SV2A, SV2B, SVIP, SWAP70, SYN2, SYNCRIP, SYNJ2, SYNPO, SYNRG, SYT1, SYT11, SYT13, TAB3, TACC1, TAF1D, TAF8,
TANC2, TAOK1, TARDBP, TBC1D15, TBC1D5, TBL1X, TBL1XR1, TBR1, TCEAL4, TCF12, TCF4, TCP1, TDG, TEAD1, TENM1, TENM3, TENT2, TENT5A, TENT5C, TES, TET2, TET3, TFAP2A, TFPI, TFPI2,
TFRC, TGFBI, TGFBR1, TGIF2-RAB5IF, TGOLN2, THAP1, THBS1, THSD4, TIAL1, TIMP1, TLCD3A, TLE4, TLN1, TM4SF1, TM9SF3, TMA16, TMED10, TMED2, TMED4, TMED5, TMED7, TMEM127, TMEM170B, TMEM178A, TMEM178B,
TMEM184C, TMEM248, TMEM258, TMEM33, TMEM59, TMEM65, TMEM97, TMEM9B, TMPO, TMSB4X, TMX3, TMX4, TNFAIP3, TNFRSF10D, TNFRSF11B, TNFRSF21, TNFRSF8, TNFSF10, TNIK, TNKS2, TNPO1, TNRC6C, TNS1, TOMM20, TOMM5,
TP53INP1, TPD52, TPM1, TPM3, TPMT, TPRG1L, TPT1, TRAF3, TRAK1, TRAM1, TRAM2, TRIM35, TRIM9, TRIO, TRIP12, TRIP13, TRIQK, TRIR, TRPC3, TRPS1, TSC1, TSC22D2, TSC22D3, TSFM, TSG101,
TSKU, TSPAN7, TTC24, TTC4, TTL, TTPAL, TUBGCP3, TULP4, TWF1, TWIST1, TXLNG, TXNDC5, UBAP2L, UBE2C, UBE2H, UBE2I, UBE2K, UBE2N, UBE2V2, UBE2W, UBE4A, UBL3, UBR1, UBR5, UBXN4,
UBXN7, UHMK1, UNC119B, UNC80, UNKL, UQCR11, UQCRC2, USB1, USP12, USP22, USP31, USP32, USP38, USP46, USP6, USP9X, UTP14C, UVRAG, VCAN, VCL, VCPIP1, VGLL3, VOPP1, VPS13C, VPS35,
VPS36, VSNL1, VSTM2B, VTI1B, WASF1, WBP1L, WBP2, WBP4, WDR20, WDR3, WDR47, WDR72, WDR77, WEE1, WNT5A, WTAP, WWC1, WWC2, XBP1, XIAP, XPO1, XRN1, YAP1, YES1, YOD1,
YTHDF3, YWHAB, YWHAH, ZBTB1, ZBTB10, ZBTB11, ZBTB18, ZBTB34, ZBTB41, ZBTB6, ZBTB8A, ZC3H12C, ZCCHC14, ZDHHC21, ZDHHC5, ZDHHC9, ZEB2, ZFHX4, ZFP36, ZFP36L1, ZFP91, ZFR, ZFYVE16, ZFYVE21, ZHX1,
ZIC2, ZIC5, ZKSCAN1, ZMAT3, ZMIZ1, ZMYM4, ZMYND8, ZNF12, ZNF141, ZNF146, ZNF148, ZNF217, ZNF227, ZNF236, ZNF264, ZNF268, ZNF281, ZNF292, ZNF333, ZNF384, ZNF398, ZNF441, ZNF502, ZNF527, ZNF544,
ZNF587, ZNF605, ZNF622, ZNF624, ZNF655, ZNF664, ZNF675, ZNF721, ZNF791, ZNF844, ZNF91, ZNF92, ZNHIT1, ZNRF3, ZRANB2, ZSCAN18, ZSCAN25, ZSWIM6, ZXDC
